Neural progenitor cell, Embryonic prefrontal cortex
Homo sapiens, CellMarker 2.0

Papers: A single-cell RNA-seq survey of the developmental landscape of the human prefrontal cortex. Nature 2018 (PMID 29539641)
Tissue: Embryonic prefrontal cortex
Condition: normal

Marker genes (166):
- ANP32E: single-cell sequencing (PMID 29539641)
- APOLD1: single-cell sequencing (PMID 29539641)
- ASPM: single-cell sequencing (PMID 29539641)
- ATAD2: single-cell sequencing (PMID 29539641)
- AURKB: single-cell sequencing (PMID 29539641)
- BIRC5: single-cell sequencing (PMID 29539641)
- BTG3: single-cell sequencing (PMID 29539641)
- BUB1: single-cell sequencing (PMID 29539641)
- BUB3: single-cell sequencing (PMID 29539641)
- C19orf48P (chromosome 19 open reading frame 48, pseudogene): single-cell sequencing (PMID 29539641)
- C21orf58: single-cell sequencing (PMID 29539641)
- CCNA2: single-cell sequencing (PMID 29539641)
- CCNB1 (cyclin B1): single-cell sequencing (PMID 29539641)
- CCNB2: single-cell sequencing (PMID 29539641)
- CDC20: single-cell sequencing (PMID 29539641)
- CDCA3: single-cell sequencing (PMID 29539641)
- CDCA4: single-cell sequencing (PMID 29539641)
- CDCA5: single-cell sequencing (PMID 29539641)
- CDCA7: single-cell sequencing (PMID 29539641)
- CDK1: single-cell sequencing (PMID 29539641)
- CDKN3 (cyclin dependent kinase inhibitor 3): single-cell sequencing (PMID 29539641)
- CDON: single-cell sequencing (PMID 29539641)
- CENPF (centromere protein F): single-cell sequencing (PMID 29539641)
- CENPK: single-cell sequencing (PMID 29539641)
- CENPM: single-cell sequencing (PMID 29539641)
- CENPN: single-cell sequencing (PMID 29539641)
- CENPU: single-cell sequencing (PMID 29539641)
- CENPW: single-cell sequencing (PMID 29539641)
- CHL1: single-cell sequencing (PMID 29539641)
- CKAP2: single-cell sequencing (PMID 29539641)
- CKAP2L: single-cell sequencing (PMID 29539641)
- CKS1B: single-cell sequencing (PMID 29539641)
- CKS2 (CDC28 protein kinase regulatory subunit 2): single-cell sequencing (PMID 29539641)
- CLIC1: single-cell sequencing (PMID 29539641)
- CLSPN: single-cell sequencing (PMID 29539641)
- CNTLN (centlein): single-cell sequencing (PMID 29539641)
- CREB5: single-cell sequencing (PMID 29539641)
- DACH1: single-cell sequencing (PMID 29539641)
- DCX: single-cell sequencing (PMID 29539641)
- DEPDC1B: single-cell sequencing (PMID 29539641)
- DHFR: single-cell sequencing (PMID 29539641)
- DLGAP5: single-cell sequencing (PMID 29539641)
- DTYMK: single-cell sequencing (PMID 29539641)
- DUT: single-cell sequencing (PMID 29539641)
- DYNC2I2: reported as WDR34; single-cell sequencing (PMID 29539641)
- EFNB1: single-cell sequencing (PMID 29539641)
- EMX1: single-cell sequencing (PMID 29539641)
- EMX2: single-cell sequencing (PMID 29539641)
- EOMES: single-cell sequencing (PMID 29539641)
- FBXO5 (F-box protein 5): single-cell sequencing (PMID 29539641)
- FEN1 (flap structure-specific endonuclease 1): single-cell sequencing (PMID 29539641)
- GAP43: single-cell sequencing (PMID 29539641)
- GINS2: single-cell sequencing (PMID 29539641)
- GLI3: single-cell sequencing (PMID 29539641)
- GMNN: single-cell sequencing (PMID 29539641)
- GNG2: single-cell sequencing (PMID 29539641)
- GNG5: single-cell sequencing (PMID 29539641)
- GTSE1 (G2 and S-phase expressed 1): single-cell sequencing (PMID 29539641)
- H2AX: reported as H2AFX; single-cell sequencing (PMID 29539641)
- H2AZ1 (H2A.Z variant histone 1): reported as H2AFZ; single-cell sequencing (PMID 29539641)
- H2AZ2: reported as H2AFV; single-cell sequencing (PMID 29539641)
- H4C3: reported as HIST1H4C; single-cell sequencing (PMID 29539641)
- HAT1: single-cell sequencing (PMID 29539641)
- HELLS: single-cell sequencing (PMID 29539641)
- HES1: single-cell sequencing (PMID 29539641)
- HJURP: single-cell sequencing (PMID 29539641)
- HMGB2: single-cell sequencing (PMID 29539641)
- HMGB3: single-cell sequencing (PMID 29539641)
- HMGN2: single-cell sequencing (PMID 29539641)
- HSPB1: single-cell sequencing (PMID 29539641)
- ID4: single-cell sequencing (PMID 29539641)
- IGF2BP1: single-cell sequencing (PMID 29539641)
- ITGB3BP: single-cell sequencing (PMID 29539641)
- KIF11: single-cell sequencing (PMID 29539641)
- KIF15: single-cell sequencing (PMID 29539641)
- KIF22: single-cell sequencing (PMID 29539641)
- KIF23: single-cell sequencing (PMID 29539641)
- KIF2C: single-cell sequencing (PMID 29539641)
- KNSTRN (kinetochore localized astrin (SPAG5) binding protein): single-cell sequencing (PMID 29539641)
- KPNA2: single-cell sequencing (PMID 29539641)
- LDHA: single-cell sequencing (PMID 29539641)
- LMO3: single-cell sequencing (PMID 29539641)
- LMO4: single-cell sequencing (PMID 29539641)
- MAD2L1: single-cell sequencing (PMID 29539641)
- MAPT: single-cell sequencing (PMID 29539641)
- MCM2: single-cell sequencing (PMID 29539641)
- MCM3: single-cell sequencing (PMID 29539641)
- MCM4: single-cell sequencing (PMID 29539641)
- MCM5: single-cell sequencing (PMID 29539641)
- MCM6: single-cell sequencing (PMID 29539641)
- MCM7: single-cell sequencing (PMID 29539641)
- MDK: single-cell sequencing (PMID 29539641)
- MEF2C (myocyte enhancer factor 2C): single-cell sequencing (PMID 29539641)
- MELK: single-cell sequencing (PMID 29539641)
- MFAP2: single-cell sequencing (PMID 29539641)
- MIS18BP1: single-cell sequencing (PMID 29539641)
- MKI67: single-cell sequencing (PMID 29539641)
- MYT1L (myelin transcription factor 1 like): single-cell sequencing (PMID 29539641)
- NDC80: single-cell sequencing (PMID 29539641)
- NOTCH1: single-cell sequencing (PMID 29539641)
- NRXN1: single-cell sequencing (PMID 29539641)
- NSG1: single-cell sequencing (PMID 29539641)
- NTM (neurotrimin): single-cell sequencing (PMID 29539641)
- NUF2: single-cell sequencing (PMID 29539641)
- NUSAP1: single-cell sequencing (PMID 29539641)
- OIP5: single-cell sequencing (PMID 29539641)
- ORC6: single-cell sequencing (PMID 29539641)
- OTX1: single-cell sequencing (PMID 29539641)
- PAICS: single-cell sequencing (PMID 29539641)
- PAX6: single-cell sequencing (PMID 29539641)
- PBK: single-cell sequencing (PMID 29539641)
- PCLAF: reported as KIAA0101; single-cell sequencing (PMID 29539641)
- PCNA: single-cell sequencing (PMID 29539641)
- PCSK1N: single-cell sequencing (PMID 29539641)
- PHGDH: single-cell sequencing (PMID 29539641)
- PIMREG: reported as FAM64A; single-cell sequencing (PMID 29539641)
- PLIN2: single-cell sequencing (PMID 29539641)
- PLPP3: reported as PPAP2B; single-cell sequencing (PMID 29539641)
- PRC1: single-cell sequencing (PMID 29539641)
- PRR11: single-cell sequencing (PMID 29539641)
- PTTG1: single-cell sequencing (PMID 29539641)
- RAB3A (RAB3A, member RAS oncogene family): single-cell sequencing (PMID 29539641)
- RBFOX2: single-cell sequencing (PMID 29539641)
- RCN1: single-cell sequencing (PMID 29539641)
- RNASEH2A: single-cell sequencing (PMID 29539641)
- RPA3: single-cell sequencing (PMID 29539641)
- RPS27L (ribosomal protein S27 like): single-cell sequencing (PMID 29539641)
- RRM1: single-cell sequencing (PMID 29539641)
- RRM2: single-cell sequencing (PMID 29539641)
- RTN1: single-cell sequencing (PMID 29539641)
- RUNX1T1 (RUNX1 partner transcriptional co-repressor 1): single-cell sequencing (PMID 29539641)
- SCG3: single-cell sequencing (PMID 29539641)
- SFRP1: single-cell sequencing (PMID 29539641)
- SFRP2: single-cell sequencing (PMID 29539641)
- SGO1: reported as SGOL1; single-cell sequencing (PMID 29539641)
- SGO2: reported as SGOL2; single-cell sequencing (PMID 29539641)
- SHTN1: single-cell sequencing (PMID 29539641)
- SINHCAF: reported as FAM60A; single-cell sequencing (PMID 29539641)
- SLA: single-cell sequencing (PMID 29539641)
- SMC2: single-cell sequencing (PMID 29539641)
- SMC4: single-cell sequencing (PMID 29539641)
- SNAP25: single-cell sequencing (PMID 29539641)
- SNRPB: single-cell sequencing (PMID 29539641)
- SOX3: single-cell sequencing (PMID 29539641)
- SOX9: single-cell sequencing (PMID 29539641)
- SPAG5: single-cell sequencing (PMID 29539641)
- SPC25 (SPC25 component of NDC80 kinetochore complex): single-cell sequencing (PMID 29539641)
- STMN2: single-cell sequencing (PMID 29539641)
- SYT1: single-cell sequencing (PMID 29539641)
- TACC3: single-cell sequencing (PMID 29539641)
- TAGLN2: single-cell sequencing (PMID 29539641)
- TGIF1: single-cell sequencing (PMID 29539641)
- TMEM98: single-cell sequencing (PMID 29539641)
- TMPO: single-cell sequencing (PMID 29539641)
- TOP2A: single-cell sequencing (PMID 29539641)
- TPX2: single-cell sequencing (PMID 29539641)
- TUBA1B: single-cell sequencing (PMID 29539641)
- TUBB4B: single-cell sequencing (PMID 29539641)
- UBE2C: single-cell sequencing (PMID 29539641)
- UBE2T: single-cell sequencing (PMID 29539641)
- UCP2 (uncoupling protein 2): single-cell sequencing (PMID 29539641)
- UHRF1: single-cell sequencing (PMID 29539641)
- VIM: single-cell sequencing (PMID 29539641)
- ZEB2: single-cell sequencing (PMID 29539641)
- ZFHX4: single-cell sequencing (PMID 29539641)
- ZWINT: single-cell sequencing (PMID 29539641)
